# Erdheim-Chester disease

Organism: Homo sapiens
Source: DISEASES (Jensen lab), knowledge channel; confidence from 1 to 5

A non-Langerhans-cell histiocytosis that is characterized by the proliferation in the tissues of lipid-laden macrophages and the presence of multinucleated giant cells. It results in sclerosis of the long bones and failure of the affected organs.

Genes annotated directly (1):
- BRAF (B-Raf proto-oncogene, serine/threonine kinase): confidence 5, MedlinePlus

Identifier: DOID:4329
Synonyms: Lipid Granulomatosis
Parent terms: is a non-Langerhans-cell histiocytosis
